Abnormal eyebrow morphology
Homo sapiens, Human Phenotype Ontology gene annotations

An abnormality of the eyebrow.

Identifier: HP:0000534
Synonyms: Abnormality of the eyebrow
Parent terms: is a Abnormal hair morphology; is a Abnormal ocular adnexa morphology
Child terms with annotated genes: Thick eyebrow (170); Synophrys (219); White eyebrow (11); Highly arched eyebrow (226); Long eyebrows (5); Laterally curved eyebrow (1); Double eyebrow (1); Medial flaring of the eyebrow (40); Horizontal eyebrow (36); Broad eyebrow (32); Laterally extended eyebrow (5); Brow ptosis (1); Abnormal location of the eyebrow (1); Aplasia/Hypoplasia of the eyebrow (248)
Further genes annotated only to more specific terms: 685

Genes with this phenotype in their diseases (52):
- ACD (ACD shelterin complex subunit and telomerase recruitment factor): Dyskeratosis congenita (ORPHA:1775, occasional)
- CASZ1 (castor zinc finger 1): 1p36 deletion syndrome (ORPHA:1606, frequent)
- CDSN (corneodesmosin): Hypotrichosis simplex of the scalp (ORPHA:90368)
- CTC1 (CST telomere replication complex component 1): Dyskeratosis congenita (ORPHA:1775, occasional)
- DKC1 (dyskerin pseudouridine synthase 1): Dyskeratosis congenita (ORPHA:1775, occasional)
- DSG4 (desmoglein 4): Monilethrix (ORPHA:573, very frequent)
- EDN3 (endothelin 3): Waardenburg-Shah syndrome (ORPHA:897, very frequent)
- EDNRB (endothelin receptor type B): Waardenburg-Shah syndrome (ORPHA:897, very frequent)
- ESCO2 (establishment of sister chromatid cohesion N-acetyltransferase 2): Juberg-Hayward syndrome (ORPHA:2319, frequent)
- FAS (Fas cell surface death receptor): Vogt-Koyanagi-Harada disease (ORPHA:3437, very frequent)
- FBN1 (fibrillin 1): Acromicric dysplasia (ORPHA:969, very frequent)
- GABRD (gamma-aminobutyric acid type A receptor subunit delta): 1p36 deletion syndrome (ORPHA:1606, frequent)
- HLA-DRB1 (major histocompatibility complex, class II, DR beta 1): Vogt-Koyanagi-Harada disease (ORPHA:3437, very frequent)
- HSPG2 (heparan sulfate proteoglycan 2): 1p36 deletion syndrome (ORPHA:1606, frequent); Schwartz-Jampel syndrome (ORPHA:800, frequent)
- KCNAB2 (potassium voltage-gated channel subfamily A regulatory beta subunit 2): 1p36 deletion syndrome (ORPHA:1606, frequent)
- KRT74 (keratin 74): Hypotrichosis simplex of the scalp (ORPHA:90368)
- KRT81 (keratin 81): Monilethrix (ORPHA:573, very frequent)
- KRT83 (keratin 83): Monilethrix (ORPHA:573, very frequent)
- KRT86 (keratin 86): Monilethrix (ORPHA:573, very frequent)
- LMNA (lamin A/C): Mandibuloacral dysplasia with type A lipodystrophy (ORPHA:90153, frequent)
- LTBP3 (latent transforming growth factor beta binding protein 3): Acromicric dysplasia (ORPHA:969, very frequent)
- LUZP1 (leucine zipper protein 1): 1p36 deletion syndrome (ORPHA:1606, frequent)
- MITF (melanocyte inducing transcription factor): Waardenburg-Shah syndrome (ORPHA:897, very frequent)
- MMP23B (matrix metallopeptidase 23B): 1p36 deletion syndrome (ORPHA:1606, frequent)
- NHP2 (NHP2 ribonucleoprotein): Dyskeratosis congenita (ORPHA:1775, occasional)
- NOP10 (NOP10 ribonucleoprotein): Dyskeratosis congenita (ORPHA:1775, occasional)
- NPM1 (nucleophosmin 1): Dyskeratosis congenita (ORPHA:1775, occasional)
- PARN (poly(A)-specific ribonuclease): Dyskeratosis congenita (ORPHA:1775, occasional)
- PDPN (podoplanin): 1p36 deletion syndrome (ORPHA:1606, frequent)
- PEX1 (peroxisomal biogenesis factor 1): Deafness-enamel hypoplasia-nail defects syndrome (ORPHA:3220, very frequent)
- PEX6 (peroxisomal biogenesis factor 6): Deafness-enamel hypoplasia-nail defects syndrome (ORPHA:3220, very frequent)
- PRDM16 (PR/SET domain 16): 1p36 deletion syndrome (ORPHA:1606, frequent)
- PRKCZ (protein kinase C zeta): 1p36 deletion syndrome (ORPHA:1606, frequent)
- PTPN22 (protein tyrosine phosphatase non-receptor type 22): Vogt-Koyanagi-Harada disease (ORPHA:3437, very frequent)
- RERE (arginine-glutamic acid dipeptide repeats): 1p36 deletion syndrome (ORPHA:1606, frequent)
- RTEL1 (regulator of telomere elongation helicase 1): Dyskeratosis congenita (ORPHA:1775, occasional)
- SCARF2 (scavenger receptor class F member 2): van den Ende-Gupta syndrome (OMIM:600920)
- SKI (SKI proto-oncogene): 1p36 deletion syndrome (ORPHA:1606, frequent)
- SLC29A3 (solute carrier family 29 member 3): H syndrome (ORPHA:168569, occasional)
- SLC39A4 (solute carrier family 39 member 4): Acrodermatitis enteropathica (ORPHA:37, very frequent)
- SMOC1 (SPARC related modular calcium binding 1): Microphthalmia with limb anomalies (ORPHA:1106, very frequent)
- SOX10 (SRY-box transcription factor 10): Peripheral demyelinating neuropathy-central dysmyelinating leukodystrophy-Waardenburg syndrome-Hirschsprung disease (ORPHA:163746, frequent); Waardenburg-Shah syndrome (ORPHA:897, very frequent)
- SPEN (spen family transcriptional repressor): 1p36 deletion syndrome (ORPHA:1606, frequent)
- TERC (telomerase RNA component): Dyskeratosis congenita (ORPHA:1775, occasional)
- TERT (telomerase reverse transcriptase): Dyskeratosis congenita (ORPHA:1775, occasional)
- TINF2 (TERF1 interacting nuclear factor 2): Dyskeratosis congenita (ORPHA:1775, occasional)
- TYMS (thymidylate synthetase): Dyskeratosis congenita (ORPHA:1775, occasional)
- UBE4B (ubiquitination factor E4B): 1p36 deletion syndrome (ORPHA:1606, frequent)
- USB1 (U6 snRNA biogenesis phosphodiesterase 1): Dyskeratosis congenita (ORPHA:1775, occasional)
- WRAP53 (WD repeat containing antisense to TP53): Dyskeratosis congenita (ORPHA:1775, occasional)
- XYLT2 (xylosyltransferase 2): Spondylo-ocular syndrome (ORPHA:85194, very frequent)
- ZNF699 (zinc finger protein 699): DEGCAGS syndrome (OMIM:619488, 3/13)

Genes in whose patients this phenotype was looked for and not seen (1):
- KRT74 : autosomal dominant wooly hair (OMIM:194300, 0/14)
